Set: Mouse 263 SUB
Species: Mus musculus
Database: Enrichr library Allen Brain Atlas 10x scRNA 2021
Set type: marker genes of a cell type
Resource: https://portal.brain-map.org/

Up-regulated or higher (379):
Kat6a, Suds3, Slitrk4, Dnajc3, Scarb2, Wdr82, Dad1, Bzw2, Naxe, Pink1, Gprin3, Cand1, Adamts2, Mtln, Magee1, Dcp2, Eif4b, Mrpl57, Armcx3, Tmem184c, Bicral, Vcpip1, Rhobtb2, Kpnb1, Tvp23b,
Rhot1, Vps13c, Kif17, Brd9, Pou6f1, Elovl4, ADSS, Tspan9, Smarca4, Rab21, Trp53inp2, Kbtbd7, Tnpo2, Cdh22, Gm20300, Ark2n, Cyfip1, Fndc4, Bcl6, Ufm1, Zfp91, Stac, Nap1l2, Fgfr1, Ncor2,
Atp6v1h, Nipal3, Mirt1, U2surp, Rnf4, Ndufv2, Slc60a1, Rasd1, Rabggta, Alkbh1, Fam234b, Stx16, Stx8, Iqsec3, Gmpr, Gm1976, Cnih1, Prpf4b, Klhl24, Ap3b2, Sacm1l, Zfp207, Aph1b, Sec14l1, Pradc1,
Ago1, Kifbp, Uba2, Slc17a6, Gpr162, Tmx3, Arhgap12, Spcs3, Sugt1, Rps6kb1, Gak, 2310061I04Rik, Paxip1, Nab1, Mtmr1, Cep126, Txndc16, Ptpn11, Timm17a, Naa15, Pak2, Plpp6, Zmym2, Amfr, Tmem151b,
Trank1, Snx13, Ptpn3, Stim1, Rab3gap1, Pigyl, Tex2, Kansl3, Jade2, Lnpk, Dipk1b, Acbd6, Arhgef2, Gpd1l, Tbpl1, Metap1, Bltp2, Ap5m1, Btf3l4, Dusp5, Agk, Ttc8, Nudt21, Gskip, Rhbdl3,
Cog1, Arel1, Mia3, Tmem63b, Pdss2, Zfhx2, Sanbr, Psme3, Wsb1, Garem1, Ube2v2, Dyrk1a, Emb, Ndufb11, Kcnt1, Atp5f1c, Snx25, Lonrf1, Sf1, Tcp11l1, 5730455P16Rik, Slitrk1, Tnks, Lin54, Abhd14a,
Trpc1, Slc20a1, Usp3, Vma21, St7, Tiprl, Csnk1d, Chd9, Rnf103, Vcp, Tmem127, Sash1, Heca, Kctd20, Ldhb, Actr10, Ndufa1, Agpat3, Hnrnph2, Ndufaf8, Tns1, Ndufaf4, Dennd5a, St8sia5, B230217C12Rik,
Ccdc6, Shisa5, Snrk, Pcca, Clvs2, Ube2q2, Cdc73, Jkamp, Hdlbp, Ckap5, Ap1g1, Pip4p2, Cert1, Cstf2t, Zfp644, Dnah9, Spryd7, Git1, Sdhb, Dusp6, Prdx3, Clk1, Dcun1d1, Pcmtd2, Nudc,
Thoc2, Rpl36al, Man2a1, Zfp445, Acadsb, Zng1, Ranbp1, Tesk1, Pbx2, Ss18l1, Cntnap1, Ppid, Mphosph8, Fbxo3, Mims1, Tubgcp5, Golph3, Bphl, Sdr39u1, Cdk2ap1, Nt5dc3, Stip1, Nipsnap2, Dync2h1, Hectd1,
Fam20b, Dlst, Smc5, Ndufb8, Gprc5b, Ppp4r3a, Dcaf8, Tmed5, Klhl15, Stac2, Rnf115, Jarid2, Ndufa3, Isca1, Cdkl4, Gm14295, Gmds, Dcun1d4, Zdbf2, Gnb5, Far2, Ahctf1, Tor1aip1, Cds1, Ttc39b,
Cntfr, Hspd1, Zfp664, Ralgapb, Trib2, Ipo7, Rpgrip1l, Thap12, AI314180, Immp2l, Uchl3, Eny2, Zfp654, Nf2, Dexi, Csnk2a1, Stt3b, Iars2, Tank, Nkiras1, Ankrd45, Top2b, Vat1l, Acbd5, Syt3,
Trp53bp1, Dnal1, G3bp1, Usp45, Nxf1, Dzip1, CYHR1, Ckmt1, Ankrd13c, Chrnb2, Nr1d2, Bag5, Rpl15, Spata7, Ube2d1, Kmt2d, Uqcrfs1, Gfra1, Lpp, Aamdc, Ccng1, Ikzf2, Hdac2, Psrc1, Carf,
Sall2, Rab9b, Ndufc2, Them6, Ccdc92, Gcc2, Zfp260, Rcc2, Tmem33, Sh3glb1, Gm38393, Mrs2, Twf2, Ndufv1, Usp31, Abcb7, Eif5a2, Atp5mk, Rnf41, D5Ertd579e, Srp72, Pptc7, Armh4, Dcbld1, Fosl2,
Bcap29, Mrpl3, Xiap, Zfp711, Lztfl1, Tmem165, Lsm7, Med13, Mindy3, Ccser2, Chordc1, Ssb, Lgalsl, Pard3, Bnip3, Nfx1, Chrna4, Stam2, Lasp1, Man2a2, Nipsnap1, Fam120b, Sucla2, Dtx1, Rnf114,
Gpbp1, Dhx30, Bmpr1a, Nudt9, Carm1, St6galnac3, Rmnd5a, Fgf11, Ddhd1, Pank3, St6galnac4, Tut4, Eif2s3x, Cfap418, Pogz, Focad, Nr2c2, Bcr, Ankrd34b, Gfm1, Btrc, Dtnbp1, Zfp64, Copg2, Rnf44,
Zbtb11, Hcfc1, Pole4, Strap

Down-regulated or lower (9):
Arfgef3, Atp8a1, Cacng2, Dnm3, Nrn1, Robo1, Robo2, Tceal9, Zeb2
